Organism: Saccharomyces cerevisiae S288C
Source: Gene Ontology annotations
Aspect: molecular function
Evidence codes: IDA direct assay; IMP mutant phenotype

Genes annotated directly (1):
- ARR2 (Arr2p): enables, IDA PMID:10801893; IMP PMID:10801893

GO term: arsenate reductase activity
Catalysis of the reaction: arsenite + A + H2O = arsenate + AH2 + H+.
Identifier: GO:0030611
Synonyms: arsenate reductase (donor) activity
Parent terms: is a oxidoreductase activity, acting on phosphorus or arsenic in donors
